Organism: Mus musculus
Source: Gene Ontology annotations
Aspect: biological process
Evidence codes: IEA electronic annotation; ISO sequence orthology

Genes annotated directly (3):
- Cacnb3 (calcium channel, voltage-dependent, beta 3 subunit): involved in, ISO
- Hcn1: involved in, ISO; IEA
- Trpc5 (transient receptor potential cation channel, subfamily C, member 5): involved in, ISO; IEA

Further genes annotated to more specific terms (5):
Fgf12 Crtc1 Rbfox2 Sod2 Agt

GO term: regulation of membrane hyperpolarization
Any process that modulates the frequency, rate or extent of membrane hyperpolarization.
Identifier: GO:1902630
Parent terms: is a regulation of membrane potential; is a regulation of biological process
Regulates: regulates membrane hyperpolarization
Child terms with annotated genes: negative regulation of membrane hyperpolarization (3); positive regulation of membrane hyperpolarization (3)
